microRNA set: CLUHP3
Species: Homo sapiens
Database: miEAA, NPInter mature

microRNAs (4):
hsa-miR-4644, hsa-miR-485-3p, hsa-miR-613, hsa-miR-6884-5p
